Compounds and their targets, Probes & Drugs
Organism: Homo sapiens

PD179289: HTR2A (cellular pActivity 7.02); DRD1 (cellular pActivity 7.51)
PD180015: HTR2A (cellular pActivity 7.04); HRH1 (cellular pActivity 7.32)
PD089351: HTR2A (cellular pActivity 7.04); SLC6A2 (cellular pActivity 6.92)
PD177968: HTR2A (cellular pActivity 7.05); HTR2C (cellular pActivity 7.37)
PD090733: HTR2A (cellular pActivity 7.11)
C-(9H-Thioxanthen-9-yl)-methylamine: HTR2A (cellular pActivity 7.19)
PD090731: HTR2A (cellular pActivity 7.22); HTR2C (cellular pActivity 6.28)
PD183061: HTR2A (cellular pActivity 7.34); HTR2C (cellular pActivity 7.7); HTR2B (cellular pActivity 7.05)
PD090721: HTR2A (cellular pActivity 7.37)
YM-348: HTR2A (cellular pActivity 7.46); HTR2B (cellular pActivity 8.54); HTR2C (agonist; biochemical pActivity 9.0; cellular pActivity 9.02)
PD090737: HTR2A (cellular pActivity 7.52)
PD180766: HTR2A (cellular pActivity 7.55)
PD178875: HTR2A (cellular pActivity 7.87)
PD128544: HTR2A (cellular pActivity 8.11)
PD178160: HTR2A (cellular pActivity 8.13)
Norpsilocin: HTR2A (cellular pActivity 8.6)
(±)-MDL 105725: HTR2A (cellular pActivity 8.91)
PD177965: HTR2A (cellular pActivity 9.11); HTR2C (cellular pActivity 9.7)
PD181560: HTR2A (cellular pActivity 9.15)
LUBAZODONE: HTR2A (inhibitor; biochemical pActivity 7.07); SLC6A4 (inhibitor; biochemical pActivity 7.68)
(R)-70 [PMID: 36171289]: HTR2A (partial agonist; biochemical pActivity 6.96; cellular pActivity 6.96)
(-)-norfenfluramine: HTR2B (agonist; biochemical pActivity 7.3)
NBOH-2C-CN: HTR2B (agonist; biochemical pActivity 7.52); HTR2C (agonist; biochemical pActivity 7.38; cellular pActivity 6.76); HTR2A (agonist; biochemical pActivity 9.09; cellular pActivity 8.07)
(+)-norfenfluramine: HTR2B (agonist; biochemical pActivity 8.0; cellular pActivity 7.8); HTR2C (cellular pActivity 7.6); HTR2A (cellular pActivity 6.7)
PIBOSEROD: HTR2B (antagonist; biochemical pActivity 6.45); HTR4 (antagonist; biochemical pActivity 9.6; cellular pActivity 9.8; drug target)
PRX-08066: HTR2B (antagonist; biochemical pActivity 8.47; cellular pActivity 7.52; drug target)
EGIS-7625: HTR2B (antagonist; biochemical pActivity 9.0); HTR2C (antagonist; biochemical pActivity 7.7); HTR2A (antagonist; biochemical pActivity 6.2)
N,N-Dimethyl-3-phenylpropylamine: HTR2B (biochemical pActivity 5.09)
PD047710: HTR2B (biochemical pActivity 5.32)
JNJ-632: HTR2B (biochemical pActivity 5.4)
PF-5190457: HTR2B (biochemical pActivity 5.43); KCNH2 (biochemical pActivity 5.16); GHSR (inverse agonist, antagonist, modulator; biochemical pActivity 8.85; cellular pActivity 8.18; drug target)
E-52862: HTR2B (biochemical pActivity 5.9); TMEM97 (biochemical pActivity 5.03); SIGMAR1 (antagonist; biochemical pActivity 7.77; cellular pActivity 7.77)
PD181368: HTR2B (biochemical pActivity 5.91); HTR2C (biochemical pActivity 6.98); HTR2A (biochemical pActivity 6.3)
MSD-CYP11B2 negative control: HTR2B (biochemical pActivity 5.97); HTR6 (biochemical pActivity 5.51)
N,N-Dimethyl-N'-phenyl-ethylenediamine: HTR2B (biochemical pActivity 6.02)
MINOZAC FREE BASE: HTR2B (biochemical pActivity 6.12)
PD180822: HTR2B (biochemical pActivity 6.13); HTR2C (biochemical pActivity 6.9); HTR2A (biochemical pActivity 6.01)
PD216985: HTR2B (biochemical pActivity 6.16)
ERKi_NC: HTR2B (biochemical pActivity 6.27); MAPK1 (biochemical pActivity 5.75)
FHT_5908: HTR2B (biochemical pActivity 6.3); SIGMAR1 (biochemical pActivity 6.38); SLC6A2 (biochemical pActivity 5.08)
